Organism: Rattus norvegicus
Source: Alliance of Genome Resources disease annotations
Evidence codes: IEA electronic annotation

Associated genes (1):
- Scn3a (sodium voltage-gated channel alpha subunit 3): implicated via orthology, IEA based on SCN3A (Hsa)

Disease: familial focal epilepsy with variable foci 4
A familial focal epilepsy with variable foci that is characterized by onset of focal seizures in the first years of life and that has material basis in heterozygous mutation in the SCN3A gene on chromosome 2q24.
Identifier: DOID:0081424
Synonyms: FFEVF4
Parent terms: is a familial focal epilepsy with variable foci
